Organism: Homo sapiens
Source: Comparative Toxicogenomics Database

Marker or mechanism genes (5):
- APOE (apolipoprotein E): PMID 17243563
- CLEC11A (C-type lectin domain containing 11A): PMID 26564003
- CXCL9 (C-X-C motif chemokine ligand 9): PMID 26564003
- SPP1 (secreted phosphoprotein 1): PMID 26564003
- TNFRSF11B (TNF receptor superfamily member 11b): PMID 26564003

Disease: Carotid Stenosis
Identifier: MESH:D016893
